GO term: nucleoplasm
Species: Nakaseomyces glabratus CBS 138
Database: Gene Ontology annotations
Description: That part of the nuclear content other than the chromosomes or the nucleolus.
Identifier: GO:0005654
Parent terms: is a cellular anatomical structure; part of nuclear lumen
Child terms with annotated genes: histone deacetylase complex (7); transcription elongation factor complex (4); nuclear body (5); histone methyltransferase complex (1); nuclear DNA-directed RNA polymerase complex (5)
Aspect: cellular component
Evidence codes: IEA electronic annotation

Genes annotated directly: located in, IEA (13):
- CAGL0D01716g
- CAGL0J11440g
- CAGL0I02222g
- CAGL0J02200g
- CAGL0E02585g
- CAGL0I09064g
- CAGL0L02277g
- CAGL0L03586g
- CAGL0D04620g
- CAGL0H04411g
- CAGL0J07722g
- CAGL0D04862g
- CAGL0L09020g

Further genes annotated to more specific terms (17):
- CAGL0B04609g
- CAGL0J07106g
- ANC1
- HTZ1 (histone H2AZ)
- CAGL0L00297g
- CAGL0C01485g
- CAGL0I08349g
- RPD3 (histone deacetylase RPD3)
- CAGL0C03047g
- CAGL0F07381g
- CAGL0M06875g
- HDA1 (histone deacetylase HDA1)
- CAGL0M03201g
- HOS2 (histone deacetylase HOS2)
- CAGL0I07799g
- RBX1
- CAGL0D02992g
